Phenotype: increased myocardial fiber number
Species: Mus musculus
Database: Mouse Genome Informatics, Mammalian Phenotype annotations of single-gene genotypes
Description: increased number of the terminally differentiated, non-proliferative, cardiac muscle fibers, the multinucleated muscle cells of the heart
Identifier: MP:0006321
Synonyms: increased adult cardiomyocyte number; increased myocardial fibre number
Parent terms: is a abnormal myocardial fiber morphology

Genes whose perturbation gives this phenotype (9):
- Tmem11 (transmembrane protein 11): Tmem11<em4Gpt>/Tmem11<em4Gpt> PMID:37286744
- Actc1dt (actin, alpha, cardiac muscle 1 divergent transcript): Actc1dt<tm1Kwan>/Actc1dt<tm1Kwan> PMID:30832495
- Emd (emerin): Emd<tm1.1Stw>/Y PMID:25274778
- Tnni3k (TNNI3 interacting kinase): Tnni3k<tm1.1Tfo>/Tnni3k<tm1.1Tfo> PMID:28783163
- Kras (Kras proto-oncogene, GTPase): Kras<tm4.1Bbd>/Kras<tm4.1Bbd> PMID:25359213
- Cdkn1b (cyclin dependent kinase inhibitor 1B): Cdkn1b<tm1Ako>/Cdkn1b<tm1Ako> PMID:10417393
- Mtg1 (mitochondrial ribosome-associated GTPase 1): Mtg1<em1Ywxu>/Mtg1<em1Ywxu> PMID:30707992
- Hopx (HOP homeobox): Hopx<tm1.1Joe>/Hopx<tm1.1Joe> PMID:12975471
- Abl1 (Abl proto-oncogene 1, non-receptor tyrosine kinase): Abl1<tm1Mlg>/Abl1<tm1Mlg> PMID:20080568
